PCSK4 (Homo sapiens): relations recorded in MSigDB transcription factor motif sets

PCSK4 has its expression controlled by E2F1; ESRRA; GTF2A1; GTF2A2; LMO2; MYC; MYOD1; RUNX1; SRF; TCF3; TFAP4; TFDP1.